# germ cell development (GO:0007281)

Organism: Mus musculus
Source: miEAA, GO Annotations indirect mature

microRNAs (115):
mmu-miR-466c-3p, mmu-miR-3074-5p, mmu-miR-200b-3p, mmu-miR-1896, mmu-miR-136-5p, mmu-miR-466e-3p, mmu-miR-541-5p, mmu-miR-883b-3p, mmu-miR-30e-5p, mmu-miR-26a-5p, mmu-miR-20a-5p, mmu-miR-140-5p, mmu-miR-106b-5p, mmu-miR-362-3p, mmu-miR-218-5p, mmu-miR-5133, mmu-miR-124-3p, mmu-miR-883a-5p, mmu-miR-466m-3p, mmu-miR-34c-5p, mmu-miR-27b-3p, mmu-miR-223-3p, mmu-miR-466n-3p, mmu-miR-802-5p, mmu-miR-342-5p,
mmu-miR-324-3p, mmu-miR-3064-5p, mmu-miR-296-3p, mmu-miR-99b-5p, mmu-miR-467a-5p, mmu-miR-466o-3p, mmu-let-7a-5p, mmu-miR-129-1-3p, mmu-miR-340-5p, mmu-miR-466i-3p, mmu-miR-495-3p, mmu-miR-150-5p, mmu-miR-3470a, mmu-miR-709, mmu-miR-466i-5p, mmu-miR-669o-3p, mmu-miR-1b-5p, mmu-miR-466f-3p, mmu-miR-467g, mmu-miR-5101, mmu-miR-3085-3p, mmu-let-7b-5p, mmu-miR-28b, mmu-miR-28c, mmu-miR-466b-3p,
mmu-miR-5108, mmu-miR-15a-5p, mmu-miR-135a-5p, mmu-miR-669a-3-3p, mmu-miR-692, mmu-miR-155-5p, mmu-miR-221-3p, mmu-miR-669m-3p, mmu-miR-1195, mmu-miR-214-3p, mmu-miR-188-5p, mmu-miR-34b-5p, mmu-miR-129-2-3p, mmu-miR-467f, mmu-miR-301b-3p, mmu-miR-615-5p, mmu-miR-24-2-5p, mmu-miR-208a-5p, mmu-miR-466a-3p, mmu-miR-7a-5p, mmu-miR-222-3p, mmu-miR-7b-5p, mmu-miR-5135, mmu-miR-654-3p, mmu-miR-193b-3p,
mmu-miR-297b-3p, mmu-miR-425-5p, mmu-miR-1192, mmu-miR-466d-3p, mmu-miR-669a-3p, mmu-miR-3089-5p, mmu-miR-9-5p, mmu-miR-181a-5p, mmu-miR-24-3p, mmu-miR-29b-1-5p, mmu-miR-582-5p, mmu-miR-383-5p, mmu-miR-883a-3p, mmu-miR-666-3p, mmu-miR-125b-5p, mmu-miR-466l-5p, mmu-miR-23a-3p, mmu-miR-182-5p, mmu-miR-466d-5p, mmu-miR-149-5p, mmu-miR-200a-3p, mmu-let-7c-5p, mmu-miR-23b-3p, mmu-miR-804, mmu-miR-199a-3p,
mmu-miR-466k, mmu-miR-17-5p, mmu-miR-653-5p, mmu-miR-27a-3p, mmu-miR-3473c, mmu-miR-1199-5p, mmu-miR-194-5p, mmu-miR-3095-5p, mmu-miR-101a-3p, mmu-miR-466p-3p, mmu-miR-210-3p, mmu-miR-370-3p, mmu-miR-1198-5p, mmu-miR-329-3p, mmu-miR-717
